Set: PMC4183711 F8
Species: Homo sapiens
Database: Enrichr library PFOCR Pathways 2023
Study: PMC4183711
Set type: genes read from a pathway figure of a published paper
Resource: https://pfocr.wikipathways.org/

Genes (9):
ONECUT1, PAX6, EBF3, POU4F2, SOX4, EYA2, ATOH7, ISL1, SOX11
